GO term: regulation of AMPA glutamate receptor clustering
Species: Rattus norvegicus
Database: Gene Ontology annotations
Description: Any process that modulates the frequency, rate or extent of AMPA glutamate receptor clustering.
Identifier: GO:1904717
Synonyms: regulation of alpha-amino-3-hydroxy-5-methyl-4-isoxazole propionate selective glutamate receptor clustering; regulation of AMPA receptor clustering
Parent terms: is a regulation of glutamate receptor clustering
Regulates: regulates AMPA glutamate receptor clustering
Child terms with annotated genes: positive regulation of AMPA glutamate receptor clustering (8)
Aspect: biological process
Evidence codes: IEA electronic annotation; ISO sequence orthology

Genes annotated directly (6):
- Shisa6 (shisa family member 6): involved in, IEA; ISO
- Shank3 (SH3 and multiple ankyrin repeat domains 3): acts upstream of or within, ISO
- Frrs1l (ferric-chelate reductase 1-like): acts upstream of or within, ISO
- Shisa7 (shisa family member 7): involved in, ISO
- Iqsec2 (IQ motif and Sec7 domain ArfGEF 2): involved in, IEA; ISO
- Slc7a11 (solute carrier family 7 member 11): acts upstream of or within, ISO

Shown not to apply (1):
- Shisa7 : involved in, ISO

Further genes annotated to more specific terms (8):
Snx27, Zdhhc2, Dlg4, Ssh1, Git1, Nsf, Ppfia1, Pick1
